# GOBP_GLYCOLIPID_BIOSYNTHETIC_PROCESS

Organism: Homo sapiens
Source: MSigDB 2026.2.Hs, GO biological process

glycolipid biosynthetic process

Members (86):
- FUT4 (fucosyltransferase 4)
- FUT1 (fucosyltransferase 1 (H blood group))
- PIGX (phosphatidylinositol glycan anchor biosynthesis class X)
- SCCPDH (saccharopine dehydrogenase (putative))
- PIGC (phosphatidylinositol glycan anchor biosynthesis class C)
- FUT6 (fucosyltransferase 6)
- PIGH (phosphatidylinositol glycan anchor biosynthesis class H)
- SPTLC1 (serine palmitoyltransferase long chain base subunit 1)
- DPM2 (dolichyl-phosphate mannosyltransferase subunit 2, regulatory)
- GAL3ST4 (galactose-3-O-sulfotransferase 4)
- ST6GALNAC4 (ST6 N-acetylgalactosaminide alpha-2,6-sialyltransferase 4)
- CERK (ceramide kinase)
- GAL3ST3 (galactose-3-O-sulfotransferase 3)
- PIGZ (phosphatidylinositol glycan anchor biosynthesis class Z (Gwada blood group))
- GBGT1 (globoside alpha-1,3-N-acetylgalactosaminyltransferase 1 (FORS blood group))
- ST8SIA1 (ST8 alpha-N-acetyl-neuraminide alpha-2,8-sialyltransferase 1)
- B3GALT4 (beta-1,3-galactosyltransferase 4)
- ST6GALNAC5 (ST6 N-acetylgalactosaminide alpha-2,6-sialyltransferase 5)
- B4GALT6 (beta-1,4-galactosyltransferase 6)
- PIGU (phosphatidylinositol glycan anchor biosynthesis class U)
- ST3GAL3 (ST3 beta-galactoside alpha-2,3-sialyltransferase 3)
- PIGQ (phosphatidylinositol glycan anchor biosynthesis class Q)
- GBA1 (glucosylceramidase beta 1)
- GBA2 (glucosylceramidase beta 2)
- CERS2 (ceramide synthase 2)
- PGAP2 (post-GPI attachment to proteins 2)
- PIGB (phosphatidylinositol glycan anchor biosynthesis class B)
- DEGS1 (delta 4-desaturase, sphingolipid 1)
- SPTSSA (serine palmitoyltransferase small subunit A)
- ST8SIA4 (ST8 alpha-N-acetyl-neuraminide alpha-2,8-sialyltransferase 4)
- A3GALT2 (alpha 1,3-galactosyltransferase 2)
- SLC30A5 (solute carrier family 30 member 5)
- GLTP (glycolipid transfer protein)
- PIGK (phosphatidylinositol glycan anchor biosynthesis class K)
- LARGE1 (LARGE xylosyl- and glucuronyltransferase 1)
- MPPE1 (metallophosphoesterase 1)
- PLEKHA8 (pleckstrin homology domain containing A8)
- GPAA1 (glycosylphosphatidylinositol anchor attachment 1)
- PIGF (phosphatidylinositol glycan anchor biosynthesis class F)
- B4GALT5 (beta-1,4-galactosyltransferase 5)
- FUT2 (fucosyltransferase 2 (H blood group))
- ST8SIA6 (ST8 alpha-N-acetyl-neuraminide alpha-2,8-sialyltransferase 6)
- ST8SIA3 (ST8 alpha-N-acetyl-neuraminide alpha-2,8-sialyltransferase 3)
- PIGA (phosphatidylinositol glycan anchor biosynthesis class A)
- PIGN (phosphatidylinositol glycan anchor biosynthesis class N)
- ST3GAL6 (ST3 beta-galactoside alpha-2,3-sialyltransferase 6)
- B4GALT4 (beta-1,4-galactosyltransferase 4)
- UGT8 (UDP glycosyltransferase 8)
- ST3GAL2 (ST3 beta-galactoside alpha-2,3-sialyltransferase 2)
- PIGP (phosphatidylinositol glycan anchor biosynthesis class P)
- FUT9 (fucosyltransferase 9)
- PIGM (phosphatidylinositol glycan anchor biosynthesis class M)
- B3GNT5 (UDP-GlcNAc:betaGal beta-1,3-N-acetylglucosaminyltransferase 5)
- PGAP3 (post-GPI attachment to proteins phospholipase 3)
- GAL3ST2 (galactose-3-O-sulfotransferase 2)
- PIGO (phosphatidylinositol glycan anchor biosynthesis class O)
- ST3GAL5 (ST3 beta-galactoside alpha-2,3-sialyltransferase 5)
- PIGW (phosphatidylinositol glycan anchor biosynthesis class W)
- ST6GALNAC3 (ST6 N-acetylgalactosaminide alpha-2,6-sialyltransferase 3)
- PIGT (phosphatidylinositol glycan anchor biosynthesis class T)
- PIGG (phosphatidylinositol glycan anchor biosynthesis class G (EMM blood group))
- SPTLC2 (serine palmitoyltransferase long chain base subunit 2)
- DPM1 (dolichyl-phosphate mannosyltransferase subunit 1, catalytic)
- A4GALT (alpha 1,4-galactosyltransferase (P1PK blood group))
- ST3GAL1 (ST3 beta-galactoside alpha-2,3-sialyltransferase 1)
- ARV1 (ARV1 fatty acid homeostasis modulator)
- UGCG (UDP-glucose ceramide glucosyltransferase)
- GAL3ST1 (galactose-3-O-sulfotransferase 1)
- PRKAA1 (protein kinase AMP-activated catalytic subunit alpha 1)
- PGAP4 (post-GPI attachment to proteins GalNAc transferase 4)
- ST8SIA2 (ST8 alpha-N-acetyl-neuraminide alpha-2,8-sialyltransferase 2)
- B3GALNT1 (beta-1,3-N-acetylgalactosaminyltransferase 1 (Globoside blood group))
- PIGV (phosphatidylinositol glycan anchor biosynthesis class V)
- PIGS (phosphatidylinositol glycan anchor biosynthesis class S)
- DPM3 (dolichyl-phosphate mannosyltransferase subunit 3, regulatory)
- B4GALNT1 (beta-1,4-N-acetyl-galactosaminyltransferase 1)
- CWH43 (cell wall biogenesis 43 C-terminal homolog)
- PIGY (phosphatidylinositol glycan anchor biosynthesis class Y)
- ST8SIA5 (ST8 alpha-N-acetyl-neuraminide alpha-2,8-sialyltransferase 5)
- PIGL (phosphatidylinositol glycan anchor biosynthesis class L)
- ST3GAL4 (ST3 beta-galactoside alpha-2,3-sialyltransferase 4)
- ST6GALNAC6 (ST6 N-acetylgalactosaminide alpha-2,6-sialyltransferase 6)
- SGMS1 (sphingomyelin synthase 1)
- TM9SF2 (transmembrane 9 superfamily member 2)
- FA2H (fatty acid 2-hydroxylase)
- KDSR (3-ketodihydrosphingosine reductase)

Exact source: GO:0009247
